# Decreased Lymphocyte Cell Number (MP:0005016)

Organism: Mus musculus
Source: Enrichr library KOMP2 Mouse Phenotypes 2022
Set type: genes associated with a phenotype
Resource: https://www.mousephenotype.org/

Genes (156):
Abcc2, Abcc5, Abcc9, Acoxl, Adgrf5, Adipor1, Adipor2, Adora2a, Ajuba, Apex2, Arhgef6, Asb7, Atg4c, Atn1, Atp6v0d1, Bahd1, Bckdha, Bcl2l13, Bean1, Blnk, Btf3, Btg1, C1ql3, C2cd3, Capza1,
Carm1, Ccdc83, Ccdc88b, Ccr2, Cd19, Cd74, Chordc1, Chrna5, Chst12, Clcnkb, Coasy, Col1a2, Col4a3, Commd9, Crppa, Cstb, Ctss, Cyp19a1, Cyp27b1, Dcaf12, Dlgap2, Dok7, Dpp4, Dtnbp1, Duox2,
Dyrk1b, Eftud2, Elapor1, Elmod1, Epdr1, Epg5, Esr2, Fabp1, Fbxl19, Fbxo15, Fbxw8, Fgd3, Fndc9, Gabarapl2, Galr1, Gdf5, Got1, Hddc2, Hmbox1, Hnrnpd, Hr, Ikzf3, Il10ra, Il2ra, Ing4,
Iqce, Irf4, Itgae, Itprid1, Kcne1, Kdm2b, Kif5c, Klhdc2, Klhdc7b, Klk8, Lepr, Lmod3, Lrrc3, Lrrk1, Lyn, Man2b2, Mbd5, Mfsd1, Mgrn1, Mllt10, Mllt6, Morc3, Nos3, Npas2, Nsun5,
Pank3, Phf20l1, Phf8, Phyh, Pik3ap1, Pik3c2a, Pkn1, Plce1, Pou2af1, Ppbp, Prkab1, Prkdc, Ptch2, Rap1gap, Rasal3, Rgs4, Rnf10, Rnf216, Cabp1, Saxo1, Sdc4, Sec63, Setx, Shisa6, Slc11a1,
Slc13a3, Rft1, Smad3, Smc5, Smoc1, Snd1, Sox21, Spred1, Stat1, Sun1, Synpo2, Tagln2, Tcaim, Tent5a, Tm7sf2, Tmem121b, Tnip1, Trim37, Tti2, Ube2j2, Ugcg, Upf3b, Usp54, Vps13b, Vps33a,
Xbp1, Yod1, Zc3h12c, Zc3h12d, Zrsr2, Zswim1
